Therapeutic Target Database, successful target

Drugs by highest clinical status
Approved: Alefacept (modulator)

Function: Ligand of the T-lymphocyte CD2 glycoprotein. This interaction is important in mediating thymocyte interactions with thymic epithelial cells, antigen-independent and -dependent interactions of T-lymphocytes with target cells and antigen-presenting cells and the T-lymphocyte rosetting with erythrocytes. In addition, the LFA-3/CD2 interaction may prime response by both the CD2+ and LFA-3+ cells.
Synonyms: Surface glycoprotein LFA3; Lymphocyte functionassociated antigen 3; Lymphocyte function-associated antigen 3; LFA3; Ag3
Gene: CD58
Target: Surface glycoprotein LFA-3 (CD58)
